FOSB (FosB proto-oncogene, AP-1 transcription factor subunit)
Homo sapiens, ChEA3 tissue library, muscle

Content: genes co-expressed with the factor in samples of this tissue

Co-expressed genes (300):
FOS, OSM, PTPRE, CEACAM4, NFATC2, RP11-631M6.3, RP11-120K18.3, IL1R2, HAL, RP1-229K20.5, SLA, MMP19, CSF3R, MCL1, RP1-229K20.8, SPMIP2, TREML5P, RPL35AP32, TPRKBP2, RPS16P5, NR4A2, RAD17P2, TREM1, EGR1, TREML4,
RP1-229K20.9, IL18RAP, AMZ2P2, CCNJP2, MTCYBP11, ZNF415P1, ITGAX, RP1-21O18.3, SLC11A1, RP1-168P16.3, PCP4, DUSP1, MARK2P8, RP11-354B3.1, RNF149, CYP4F3, RUBCNL, RP11-117N2.2, SORL1, PPP1R15B, GPR132, KLF6, TATDN1P1, SAMSN1, RPS20P22,
PPBP, AC008984.7, AK3P5, ALOX5, ARG1, MTND5P24, S1PR3, CD300E, RP1-261D10.1, RPS20P15, MTND4P22, RFX2, APOBR, RGS18, EMP1, LIPN, TRAF3IP3, APOBEC3A, ZNF536, RP11-182I10.2, JMJD1C, RP11-629O1.3, ADGRG3, DENND3, CXCR1,
MAP3K8, RPL7L1P3, BIN2, FGD3, EGR3, RP11-391L3.5, GLULP5, MARK2P6, IRF1, TNS4, RP11-792A8.3, UBE2D3P2, MTCO3P5, HCLS1, MYO1G, JAML, JUN, GCSAM, SLC25A37, EIF4EP1, KDM6B, SOCS3, ZFP36, NR4A1, MTND4LP12,
MGAM, TUBB1, MYO1F, MTND3P9, NBEAL2, SEMA4A, CYTIP, TLR2, ADAM8, CXCR2P1, MUC21, RP11-114M5.1, GCNT7, NLRP6, CLEC4D, SPATA20P1, KIF21B, TLR1, FCGR3B, SIRPB2, VMP1, JUNB, ZNF442, LETM2, MIDEAS,
NCF1, MXD1, OR2B11, BLZF2P, RP11-225N10.3, RPS15AP16, SLED1, MPIG6B, LRRTM2, PI15, PCP4L1, SAT1, LCP2, SMCHD1, C5orf58, U2AF1, CD53, NCF4, RP11-848G14.5, RGS2, CXCR2, CR1, CHD1, PEBP1P3, TSC22D2,
RPL21P123, RP11-43D4.2, CSRNP1, KRT26, KLF4, NAMPT, LILRB3, NCF2, RBMS1P1, GPCPD1, PELI1, PRKCB, IL18R1, PADI4, TREH, NLRP3, APOLD1, HK3, C5AR1, NPIPB4, JAK3, PLSCR2, RP11-274J7.3, BEST1, NANOGP9,
MTND6P11, NFKBIZ, RPS20P31, WHRN, LAPTM5, CLEC7A, SELL, FPR1, FGR, GCNT1P3, NCF1C, CD55, RP11-34P13.16, SMIM35, CLEC12A, ABC7-481722F1.1, NPIPB5, RASGEF1B, SELE, LILRB2, TBXAS1, PIK3R5, ITPRIP, LILRA6, IER2,
RP11-206L10.2, DOCK8, NOD2, PTPRC, TTC21A, KLKP1, RP11-668G10.2, KLF2, RP11-486B10.4, MARK2P17, RESF1, RP1-179N16.3, ATG12P2, GPRC5A, PIGA, IVNS1ABP, GRAP2, PITPNC1, EVI2B, AKAP13, TREML2, AC079753.4, SLFNL1, ACSM6, RP11-462B18.1,
FAM157A, C11orf96, RP11-613M10.9, RNF152, ADGRE2, CYTH4, IKZF1, JUND, BSPRY, ZNF354B, MNDA, RNF113B, MTCO2P5, DOCK2, ATP6V0E1P1, HCK, SDS, DUSP2, RP11-81B10.2, ARID5A, RP11-571F15.2, RWDD4P1, RP11-420A21.1, SMG1P1, ITGA2B,
CD69, RHOB, BTG2, CCNG1P1, HSH2D, ARHGAP9, PRLR, ARHGAP26, LPP, NABP1, ISG20, RHCG, TCF7, ARHGAP30, HSD11B2, AOAH, ATG16L2, ABL2, KLK1, FPR2, AC016549.1, S100A8, CREB5, KIAA1210, AP000769.1,
GP6, LCP1, ZNF331, S100A9, FNIP2, GPR83, SPI1, ENTPD1, C9orf72, EREG, FYB1, INPP5D, MMP25, VNN1, RP11-330C7.3, LILRA5, NFAM1, RGS1, TLE3, KLK15, RP11-753B7.2, AKNA, DIP2C-AS1, RPL23AP23, HEPACAM2
